# climbing fiber

Organism: Homo sapiens
Source: Harmonizome dataset GO Cellular Component Annotations 2025
Set type: cellular component
Association: gene-cellular component associations from curated gene annotations
Measurement: association by literature curation

The axon of inferior olive neuron that projects to the cerebellar cortex, largely via the inferior cerebellar peduncle. They range in diameter from 1-3 um and are myelinated until they enter the granule cell layer. They give off collaterals to the deep cerebellar nuclei. They synapse extensively with the dendrites of Purkinje cells in the molecular layer, where each fiber branches repeatedly to climb along the Purkinje cell dendritic tree. Each Purkinje cell is innervated by only a single climbing fiber. (Gene Ontology, GO_0044301)

Genes (1):
- DAB2IP (DAB2 interacting protein)

Link: http://amigo.geneontology.org/amigo/term/GO:0044301
